Gene list: TG(22:1(13Z)/22:1(13Z)/18:4(6Z,9Z,12Z,15Z))
Species: Homo sapiens
Database: Harmonizome dataset HMDB Metabolites of Enzymes
Link: http://www.hmdb.ca/metabolites/HMDB51640
Set type: metabolite
Association: protein-metabolite associations by manual literature curation
Measurement: association by literature curation

Genes (34):
APOA1, APOA4, APOA5, APOB, APOC3, APOE, CD36, CEL, CES1, CETP, CPT1A, CPT1B, CPT2, DGAT1, DGAT2, LIPA, LIPC, LIPE, LIPF, LIPG, LPL, MGLL, MOGAT1, MOGAT2, MOGAT3,
MTTP, P4HB, PLB1, PNLIP, PNLIPRP1, PNLIPRP2, PNPLA3, PNPLA4, SLC27A1
